Organism: Mus musculus
Source: miEAA, miRTarBase mature

microRNAs (12):
mmu-miR-128-3p mmu-miR-148a-3p mmu-miR-148b-3p mmu-miR-149-5p mmu-miR-152-3p mmu-miR-3470b mmu-miR-466f-3p mmu-miR-466q mmu-miR-467f mmu-miR-669c-3p mmu-miR-6715-3p mmu-miR-6997-3p

microRNA set: Rad51c
